Organism: Homo sapiens
Source: Harmonizome dataset Reactome Pathways 2024
Set type: pathway
Association: protein-pathway associations from curated pathways
Measurement: association by literature curation

Genes (9):
- F10 (coagulation factor X)
- F11 (coagulation factor XI)
- F8 (coagulation factor VIII)
- F9 (coagulation factor IX)
- GGCX (gamma-glutamyl carboxylase)
- GP1BA (glycoprotein Ib platelet subunit alpha)
- GP1BB (glycoprotein Ib platelet subunit beta)
- GP5 (glycoprotein V platelet)
- GP9 (glycoprotein IX platelet)

Gene set: Defective factor IX causes hemophilia B
Link: https://reactome.org/PathwayBrowser/#/R-HSA-9668250
